Organism: Homo sapiens
Source: Human Protein Atlas

Genes (298):
ABCC1, ABHD12, ABHD5, ACOX1, ACSL4, ACTB, ACTG1, ADAMTS17, ADCY1, ADGRV1, AFG2A, AFG2B, AIFM1, ALMS1, AMMECR1, ANKH, AP1B1, AP1S1, ARSG, ATOH1, ATP11A, ATP1A3, ATP2B2, ATP6V1B1, ATP6V1B2,
BCAP31, BCS1L, BDP1, BRAF, BSND, CABP2, CACNA1D, CAPN15, CCDC50, CD151, CD164, CDC14A, CDH11, CDH23, CEACAM16, CEP250, CEP78, CIB2, CISD2, CLCNKA, CLCNKB, CLDN14, CLDN9, CLIC5, CLPP,
CLRN1, CLRN2, COCH, COL11A1, COL11A2, COL2A1, COL4A3, COL4A4, COL4A5, COL4A6, COL9A1, COL9A2, COL9A3, COQ6, CRYM, DACT1, DAP3, DCAF17, DCDC2, DCHS1, DIABLO, DIAPH1, DIAPH3, DKC1, DLX5,
DMXL2, DNAJC3, DNMT1, DSPP, EDN3, EDNRB, ELMOD3, EPHA10, EPS8, EPS8L2, ERAL1, ERCC2, ERCC3, ERCC5, ERCC6, ERCC8, ESPN, ESRP1, ESRRB, EXOSC2, EYA1, EYA4, FAT4, FDXR, FGF9,
FGFR3, FITM2, FKBP14, FLNA, FOXC1, FOXL1, GAB1, GAS2, GATA3, GDF6, GFER, GGPS1, GIPC3, GJB2, GJB3, GJB6, GPC4, GPR156, GPRASP2, GPSM2, GRAP, GREB1L, GRHL2, GRXCR1, GRXCR2,
GSDME, HARS1, HARS2, HGF, HOMER2, HSD17B4, IARS2, IGF1, ILDR1, ITM2B, JAG1, KARS1, KCNE1, KCNE5, KCNH2, KCNJ10, KCNJ16, KCNQ1, KCNQ4, KITLG, KMT2D, KRAS, LARS2, LHFPL5, LMX1A,
LONP1, LOXHD1, LOXL3, LRP2, LRTOMT, MAF, MANF, MAP1B, MARS2, MARVELD2, MCM2, MET, MGP, MIA3, MINAR2, MITF, MPZ, MPZL2, MSRB3, MT-CO1, MT-CYB, MYH14, MYH9, MYO15A, MYO1F,
MYO3A, MYO6, MYO7A, NAA80, NARS2, NDP, NEUROG1, NF2, NMNAT1, NOG, NOP10, OPA1, OSBPL2, OTOA, OTOF, OTOG, OTOGL, P2RX2, PAX1, PAX3, PCDH15, PCNA, PDE1C, PDZD7, PEX1,
PEX6, PEX7, PHYH, PI4KB, PIGL, PISD, PJVK, PKHD1L1, PLS1, PMP22, PNPT1, POU4F3, PPIP5K2, PPP2R3C, PRPS1, PSMB1, PSMC1, PSMC3, PTPN11, RAF1, RBMX, RDX, REST, RFC4, RIPOR2,
RNF220, ROR1, RPGR, RPS23, RRM2B, S1PR2, SALL1, SALL4, SCD5, SERAC1, SERPINB6, SIX1, SIX5, SLC12A2, SLC17A8, SLC19A2, SLC26A4, SLC26A5, SLC33A1, SLC44A4, SLC4A11, SLC52A2, SLC52A3, SLC9A1, SLITRK6,
SMARCA4, SMPX, SNAI2, SOX10, SPNS2, SPTBN4, STRC, STX4, SYNE4, TBC1D24, TBL1X, TBL1Y, TBX22, TECTA, THOC1, THRB, TIMM8A, TMC1, TMEM132E, TMEM43, TMEM67, TMIE, TMPRSS3, TMTC4, TNC,
TNFRSF11A, TPRN, TRAPPC12, TRIOBP, TRMU, TRRAP, TSPEAR, TUBB4B, TWNK, TXNL4A, TYR, UNC45A, USH1C, USH1G, USH2A, USP48, USP53, VPS33B, WBP2, WFS1, WHRN, ZNF699, ZPR1

Gene class: Deafness
